hsa-miR-4704-5p
Homo sapiens, Harmonizome dataset TargetScan Predicted Nonconserved microRNA Targets

Link: http://www.targetscan.org/cgi-bin/targetscan/vert_70/targetscan.cgi?mirg=hsa-miR-4704-5p
Set type: microRNA
Association: target gene-microRNA associations predicted using nonconserved miRNA seed sequences
Measurement: association by computational motif search

Genes (276):
RCOR3, TMEM131L, ESCO2, FMO5, RND3, TM2D1, DST, ASB4, SLC38A2, TMF1, CENPQ, CA8, PRG4, GRAMD2A, GALM, ZNF253, ZNF77, ATP6V1E1, ZFP90, DEPTOR, DENND1B, FZD10, CCNG2, MKRN3, ZPBP2,
ACTBL2, SEPSECS, TCAIM, TNFSF15, CA13, HMGA2, AHR, PPM1A, FLRT2, HPS3, ACSS3, IL25, CCDC172, SEMA4F, PPIC, TOX4, PABIR3, RAB22A, DDR1, VXN, SRL, GAS2, HEATR5A, KCNB1, RAB12,
LURAP1L, C3orf62, PUM1, VPS13A, SLC12A2, CKAP5, RASGRP1, FASTKD5, TIPARP, ALDH6A1, ADH4, CCDC3, TANGO6, FAM24B, GABPA, SLC2A10, UTP25, RUFY2, SIRPB1, SLC35E3, RP2, PLEKHB2, ASPH, KCNK1, KDM4C,
FASTKD3, SYNJ1, HCP5, MAPK6, MTRNR2L5, RFK, CYCS, GPD1L, RRS1, FGFR3, PBOV1, BTBD1, CCL2, LIN28B, GFOD1, TMEM167A, IL1RAP, PREPL, ZNF436, INMT, TMEM245, RAD51D, H2BW2, STING1, EID2B,
ACOT4, INA, MAGEB2, KNOP1, PROS1, FAM133A, ZNF680, MCM10, PKP1, ITK, CBX3, GPR155, SPCS3, ZXDB, PGM2, CPOX, KDM3A, AIDA, SERAC1, ING1, PTGER3, VAMP7, AGA, VCPIP1, PEG3,
DAPK1, PACRGL, ERAP1, ZNF420, LRRC7, AARD, EPG5, ZDHHC21, CLXN, VPS13C, BEX4, HDAC11, CYP1A2, DEPDC1B, CD99L2, TNNI3K, CEP162, MTTP, DENND4C, SRP72, SLITRK3, MET, FPGT-TNNI3K, TRIM5, LHX8,
SLA, STEAP4, HHLA1, COLGALT2, PMPCB, CLDN2, TM9SF3, HNRNPK, PLXNC1, SYN3, DAZAP2, SLC25A31, SYNPO2, CAND2, SOX21, TXNL1, SEC61A2, OPN3, PITHD1, SLAMF7, SYVN1, BET1, MTMR9, RSRC1, MESD,
ATP10B, NEXMIF, DYNLT3, GPSM2, NKAPD1, HOXC8, PLA2G5, COLEC12, SNRPB2, CAND1, ARPP21, RRP1B, PEAR1, AK3, MS4A6A, ZNF43, HECTD1, ARHGEF9, PRKAA2, PATE3, ARFIP1, MED17, ZC3H12C, ZSCAN23, SERINC1,
ASB7, VCAM1, NUP58, ANKRD18A, PGF, LYRM9, AJUBA, PCDH8, TIMM8A, HSF2, MAP9, AKAP7, INPP4A, MRS2, PPP1R15B, IPCEF1, USP25, RBMXL1, ZNF22, ATP6V1A, FRMD4B, OPRM1, PHF5A, BTN1A1, TNRC6A,
WDR5, NBPF11, ESRRB, TWNK, NBPF15, DENND5B, ISOC1, ATF6B, STRADB, PPIP5K2, ZNF552, PSMB7, GPLD1, ZNF695, OTUD4, LINC02902, MEP1A, CD300LG, PHKA1, PAQR3, CAMSAP2, ERN1, RHOBTB1, EBAG9, SERPINB13,
PNPLA3, DDX18, ALDH5A1, PMAIP1, ARHGEF7, HEBP2, AMIGO2, TMEM98, LRRC42, DBX2, SLCO1B1, FAM89A, NEK7, APAF1, GCSH, ZNF251, SLC35E2A, TBC1D9, CCND1, SNCA, USP12, ZNF776, ATF1, CXCL17, IDO2,
METTL13
